Organism: Homo sapiens
Source: ChEA3, ARCHS4 co-expression library
Content: the 300 genes whose expression follows the factor's most closely across public RNA-seq samples

Co-expressed genes (300):
IMPG2, TPH1, ETV3L, GNB3, CNGB3, LRIT1, CPLX3, RORB, VSX2, SLC5A7, PCBP4, CPLX4, CDHR1, CLSTN2, CRX, RCVRN, OTX2, PDE6H, GUCA1C, ASMT, RBP3, AIPL1, NCKAP5, GOLGA2P1, PDC,
SLC1A7, MIOXP1, CELF3, GSG1, LRTM1, MDGA1, CACNA2D4, LRRC38, ILDR2, RHBDL3, LHX3, ANO2, NRL, OR7E24, ROBO2, UNC13B, FRMPD1, KCNIP2, PLCH2, GRK1, CHRNA3, XKR7, NEUROG1, NHLH1, LHX4,
TULP1, DST, CASZ1, TRMT9B, RXRG, CT47A12, RP1, PRPH2, BATF3, ANKRD33B, LGR4, USH2A, RAX2, MGAT5, AANAT, KCNB1, RD3, CHN2, OR7E31P, ABCA4, ZNF608, NUTM2HP, SRRM4, DLG4, GABRR3,
DDX17, SORCS2, CACNA1F, STRIP2, OR7E101P, ZNF423, ZNF536, MSI2, BCO1, PTPN13, CYP4F27P, IGFBPL1, PTPRN, RAX, MAB21L1, GGTLC1, CHD7, SYP, DACH1, LHB, EYS, RCOR2, LRRC37A7P, MYT1, EPHB2,
CAMSAP1, KIF1B, CADM1, NCAM1, SALL1, EBF3, KALRN, DLL3, ATP1A3, EGFLAM, AGO1, GNGT2, TP53TG3B, CKB, PIP4K2B, DPYSL4, SH3RF2, TAGLN3, CHRNB4, ADGRV1, ROM1, PLXNA4, NTRK1, CCNG2, WSCD1,
TUBB3, KATNIP, INSRR, ST18, TMTC2, FAM169A, CNGA3, GNGT1, SGIP1, UBAP1L, RGS8, AGAP1, CRY2, DISP3, POU3F2, BAZ2B, PABPC1P11, MTUS2, CRMP1, PDE1C, NKAIN1, CLASP2, MYO7A, ROBO1, CRACD,
PLEKHB1, KIRREL2, CRYBA1, TRIM67, KIAA1614, TFF1, NHLH2, INSM1, ATP1B2, NREP, MAP6, AMER2, SEZ6L2, IGDCC3, PHF21B, EBF2, BTBD8, CRABP1, GRM6, BSX, DRD2, ARHGEF11, ANK2, MAP2, ASTN1,
NTNG2, NLK, CBFA2T2, KIF1A, SPTAN1, ZNF704, KIRREL3, CNGB1, PAX3, KCNV2, GTF2I, ATG9B, CACNA1H, BTBD17, KIF21B, UNC119, MYEF2, SIK2, ZNF532, CAPN13, PTPRS, KLHDC8A, ADAM3B, NBEA, CELSR3,
ONECUT2, GRM2, MIB1, TRPC7, NEFH, CRB1, TIA1, DCC, LRP8, EPHA4, BRSK2, SORCS1, TUBA1A, FAT3, PHLPP1, SDK2, PCBP3, SSBP3, CSRNP3, TRIM2, TULP4, ADGRG4, PPP1R17, MAK, PRRC2B,
CADPS, ACLY, RTBDN, H1-5, STMN1, MPP4, GDF10, ELAVL2, TAFA4, IMPG1, CHRNB2, GPRIN3, AKT3, OR7E12P, P2RX3, MTCL3, NEO1, ABCG4, IGSF9B, GPATCH8, BLTP1, WDFY3, CDH20, GPC2, EPHA5,
SOX11, TMEFF1, GSE1, FHOD3, ELAVL4, SEMA6D, CABP2, MPPED2, ZBTB18, ARK2C, EPHA8, GUCA1A, SCRT2, UBE2Q2P10, LRIT2, ABCA7, SSTR2, MCC, PDE6B, UNC80, FSTL5, CRYBA4, KDM5B, MADD, SRGAP3,
EBF1, CLSTN3, AFDN, PLAAT1, H4C5, TMEM169, TCF12, DPYSL5, VEZF1, STON1, DBN1, PTPRD, TRAK1, SCRN1, ARHGEF15, ADGRL3, IGSF9, KCNQ3, RIMS2, SOX4, MPP2, GTF2IP4, FMN2, PAX6, SLC8A1

Transcription factor: NEUROD4 (neuronal differentiation 4)
